# regulation of neutrophil differentiation

Organism: Danio rerio
Source: Gene Ontology annotations
Aspect: biological process
Evidence codes: IGI genetic interaction; IMP mutant phenotype

Any process that modulates the frequency, rate or extent of neutrophil differentiation.

Genes annotated directly (5):
- ptpn6 (protein tyrosine phosphatase non-receptor type 6): acts upstream of or within, IMP PMID:36645087
- cebp1 (CCAAT/enhancer binding protein (C/EBP) 1): acts upstream of or within, IGI with myb PMID:27268086; IMP PMID:27268086
- myb (MYB proto-oncogene, transcription factor): acts upstream of or within, IGI with cebp1 PMID:27268086; IMP PMID:27268086
- runx1 (RUNX family transcription factor 1): acts upstream of or within, IGI with ZFIN:ZDB-GENO-140321-1 PMID:22493295
- asxl1 (ASXL transcriptional regulator 1): acts upstream of or within, IMP PMID:33483612

Further genes annotated to more specific terms (1):
spi1b

Identifier: GO:0045658
Parent terms: is a regulation of granulocyte differentiation
Regulates: regulates neutrophil differentiation
Child terms with annotated genes: negative regulation of neutrophil differentiation (1); positive regulation of neutrophil differentiation (1)
